ZNF785 (zinc finger protein 785)
Homo sapiens, ChEA3 tissue library, ovary

Content: genes co-expressed with the factor in samples of this tissue

Co-expressed genes (300):
HIF3A, ZNF559-ZNF177, STMN4, REDIC1, SPATA6L, BRAFP1, RP11-307A17.2, AC006014.7, RP11-216N14.7, MPV17L, SLC24A2, CYSLTR1, ZNF736, RP11-687F6.4, HSPE1P10, RP11-535M15.2, MTND5P28, ALG14, RP11-624J6.2, SLC28A2, AMER3, KLB, PRR19, HSP90AB7P, ADAM32,
RP5-1121H13.1, SMIM8, PHKA1P1, TPH2, DRC3, MTND1P29, SDCBPP1, FAM90A14, PTMAP6, PCDHGB6, FAM90A22, CTD-2593A12.4, FAM90A18, FAM90A19, RP3-437C15.1, NDUFB5P1, RP11-351I21.7, FAM90A5, SYT14P1, RP11-457K10.2, NPHP1, RP11-420H19.2, FAM90A8, OR5AP2, RP11-795H16.2,
FAM90A3, AP4S1, NANOGP1, RPL22P11, CCDC163, KLHL38, NKAP, FAM90A16, FAM221A, DNAJC17, FAM90A9, HMGB3P27, RP11-2H8.4, HLA-V, TRBVA, RP11-334E6.2, LTV1P1, SLC35E3, KRT19P2, TRBV5-2, RP11-694O4.1, ST13P20, TOGARAM2, PDZD7, NMNAT1P5,
SLFN12L, NMD3P1, ZBTB8A, FAM90A13, RILPL2, RDH8, RP11-668G10.2, EVC2, CTD-2013N17.1, GFAP, GDPGP1, SMIM31, C4orf36, ARHGAP42P4, FAM90A4P, CPQ, RPL19P18, DR1, GUSBP5, FTO, CTD-2012J19.1, P2RX4, AC005822.1, ZNF587, TMEM45A,
CHRND, ZNF397, DZANK1, SETP9, RP11-271C24.3, LILRA5, LA16C-60G3.8, ING5, MOGAT3, RNF5P1, RP11-185N2.1, AC006427.2, AC005251.3, CYB5R5, FAM184A, USP17L18, RPS6P2, HSPD1P9, AC006116.22, ZRSR2P1, PTPRZ1, RP11-434D12.1, TRMT9B, PLA2G4C, MORC4,
DPPA2P4, FRG2, RP1-76C18.1, CTB-134H23.3, RP11-894J14.5, CFLAR, RREB1, ZNF670-ZNF695, ZNF66, CLN3, TBC1D8B, ZNF445, ACMSD, SPIRE2, NLRP8, ZNF844, AC010287.1, NEGR1, RPL5P14, BANF2, RYR1, LEP, TMEM182, METTL2B, RP11-10O17.1,
EBPL, FMO8P, ACAP1, RP5-1198O20.5, RP11-266K4.1, ASB3, AC004945.1, AP004289.1, CYP3A5, UBE2Q2P10, ALG1L6P, NLRP12, ADGRD2, RP11-357G3.2, ZSCAN5A, AC073264.10, AS3MT, ZNF383, TCTN1, NDUFV3, MED28, SRGAP3, IQCN, AC110926.4, HELB,
LAMTOR3P2, TYRO3P, RP11-346M5.1, NANOG, MSH5, ATAD3C, IZUMO2, CTAGE9, SEPTIN7P2, CARS1P2, WDPCP, OGG1, SCLY, TMEM170A, NOPCHAP1, GPR137C, GLP1R, ZNF766, LRRN4CL, RP11-229P13.2, LRRC74BNL, ZNF490, PAXIP1, AC156455.2, ZKSCAN3,
HNRNPA1P54, STARD9, ZBTB25, USP17L24, USP17L25, USP17L26, TEX55, FRG2C, RP11-956A19.1, SCGB3A2, CTA-313A17.3, ATP5F1AP7, AP003068.18, MTX2, RNFT2, INPP4A, RP3-499B10.3, ADAMTSL3, TIGD1, OR2A2, PCDHB1, GTF2IRD2P1, ELOA3BP, ZNF169, ORC4,
TMEM212, ATP1B4, NAT8, ZNF793, SULT1B1, PGBD4, TESMIN, USP8, RP11-404P21.8, ZNF37BP, TARS3, CRMP1, CRX, OPHN1, TMEM266, AC016691.2, BCAM, PPP1R3C, CCDC27, SP1, NEDD4, CTC-479C5.12, CACNA1A, QRICH2, HLA-T,
GOLPH3L, SLC16A14P1, AKTIP, MTRFR, BCAP31P1, ZNF674, FAM86EP, P2RX5-TAX1BP3, OLA1P3, SHANK1, ZNF585B, ZNF611, USHBP1, CROCCP3, GGTLC3, SFI1, FAM241A, ZNF8, BCAS4, GIPR, UVSSA, OTUD6A, RPP14, OR7D2, PCSK7,
CRYBB2P1, ATG7, RP11-38O23.4, CCR4, TCF23, CTD-2206N4.4, GTF2IRD1P1, CCDC90B, OR7E94P, ORAI2, PCDHA4, P2RY8, ZNF726, CBLB, NICN1, MGC2752, ZNF713, CA5A, SAG, NOTO, RP11-989E6.11, METTL22, GOLGA6L17P, ZNF557, KCNK6
